protein binding (part 55 of 61)
Homo sapiens, Gene Ontology annotations

Binding to a protein.

Identifier: GO:0005515
Synonyms: protein amino acid binding
Parent terms: is a binding
Child terms with annotated genes: SNARE binding (98); opsonin binding (21); complement binding (25); farnesylated protein binding (1); G-protein alpha-subunit binding (31); fibronectin binding (29); p53 binding (71); opsin binding (5); dystroglycan binding (12); signaling receptor binding (1356); calmodulin binding (123); lamin binding (17); profilin binding (12); beta-catenin binding (105); cytoskeletal protein binding (962); transcription factor binding (592); Wnt-protein binding (31); growth factor binding (128); enzyme binding (2112); protein domain specific binding (603); cytokine binding (142); clathrin binding (47); cyclin binding (32); hemoglobin binding (9); GTP-dependent protein binding (24); beta-2-microglobulin binding (11); kininogen binding (2); heat shock protein binding (133); translation initiation factor binding (33); G-protein beta-subunit binding (24); G-protein gamma-subunit binding (2); haptoglobin binding (2); ubiquitin-like protein binding (112); copper-dependent protein binding (2); GTPase activating protein binding (12); apolipoprotein binding (18); very-low-density lipoprotein particle binding (5); inhibin binding (4); nodal binding (6); co-receptor binding (13); histone binding (172); identical protein binding (2226); X11-like protein binding (1); ATP-dependent protein binding (7); SMC family protein binding (1); laminin binding (25); proteoglycan binding (40); angiostatin binding (4); phosphatidylinositol 3-kinase binding (27); insulin binding (5); insulin receptor substrate binding (13); transmembrane transporter binding (148); S100 protein binding (14); alpha-catenin binding (11); gamma-catenin binding (12); dynein light chain binding (9); dynein heavy chain binding (14); dynein intermediate chain binding (37); TRAIL binding (5); SMAD binding (79)
Aspect: molecular function
Further genes annotated only to more specific terms: 1014
Evidence codes: IDA direct assay; IMP mutant phenotype; IPI physical interaction; ISS sequence or structural similarity; TAS traceable author statement

Genes annotated directly, continued:
- MEOX1: enables, IPI with HTT PMID:23275563; IPI with UniProtKB:A0A384ME25 PMID:25416956; IPI with MID1 PMID:25416956; IPI with DCX PMID:25416956; 102 more
- CEP120: enables, IPI with CEP162 PMID:26638075
- FXR2: enables, IPI with FMR1 PMID:11157796; IPI with LDOC1 PMID:16189514; IPI with FTH1 PMID:16189514; IPI with FBP1 PMID:16189514; 126 more
- SAA2 (serum amyloid A2): enables, IPI with CIDEB PMID:32296183
- TAF1A: enables, IPI with TBP PMID:17318177; IPI with SET PMID:17318177; IPI with TAF1B PMID:17318177; IPI with UniProtKB:P05554 PMID:20075868; 6 more
- ZNF420: enables, IPI with TP53 PMID:20713054; IPI with CDKN2A PMID:20713054; IPI with ZNF76 PMID:32296183; IPI with KRTAP10-7 PMID:32296183; 3 more
- FOXH1: enables, IPI with AR PMID:16120611; IPI with NCK1 PMID:17474147; IPI with TCF3 PMID:21828274; IPI with SMAD3 PMID:21828274; 55 more
- CPLX2: enables, IPI with TSFM PMID:32296183; IPI with PBX3 PMID:32296183; IPI with MYG1 PMID:32296183; IPI with NDRG4 PMID:32296183
- SIRPA: enables, IPI with CD47 PMID:17070842; IPI with THBS1 (part of positive regulation of reactive oxygen species metabolic process) PMID:24511121; IPI with CD47 PMID:32822567; IPI with CD47 PMID:33961781; 1 more
- ZNF394: enables, IPI with CCNDBP1 PMID:25416956; IPI with CLK2 PMID:25416956; IPI with SCAND1 PMID:28514442; IPI with SCAND1 PMID:32296183; 3 more
- PHLPP2: enables, IPI with PRKCB PMID:18162466; IPI with NHERF1 PMID:19615732; IPI with NHERF1 PMID:21804599; IPI with NHERF1 PMID:27880917
- INTS11: contributes to, IPI with POLR2A PMID:16239144 | enables, IPI with INTS9 (occurs in nucleus) PMID:24981860; IPI with INTS9 (occurs in nucleus) PMID:28396433; IPI with TLX3 PMID:32296183; IPI with PROP1 PMID:32296183; 31 more
- PAPPA (pappalysin 1): enables, IPI with PRG2 PMID:12421832; IPI with PRG2 PMID:7685339
- PLPPR1: enables, IPI with LEPROT PMID:32296183; IPI with PLN PMID:32296183; IPI with TMPPE PMID:32296183; IPI with SLC30A2 PMID:32296183; 11 more
- FASN: enables, IPI with AASDHPPT PMID:18022563; IPI with UniProtKB:Q99IB8-PRO_0000045603 (occurs in host cell perinuclear region of cytoplasm) PMID:23427160; IPI with HTT PMID:25959826; IPI with LACC1 PMID:27478939; 4 more
- ENOPH1: enables, IPI with RNF41 PMID:28514442; IPI with ZNF280A PMID:32296183; IPI with RNF41 PMID:32296183; IPI with RNF41 PMID:33961781
- MT3: enables, IPI with TTR PMID:20646067; IPI with TERF2IP PMID:21044950; IPI with SNCA PMID:21320589
- ZFAND2A: enables, IPI with TRIM23 PMID:32296183; IPI with DAZAP2 PMID:32296183; IPI with PLEKHB2 PMID:32296183; IPI with RNF216 PMID:32296183; 3 more
- ELMO2 (engulfment and cell motility 2): enables, IPI with ARHGEF16 PMID:20679435; IPI with DOCK4 PMID:20679435; IPI with ADGRB3 PMID:24567399; IPI with UniProtKB:Q149N5 PMID:32296183
- SLC38A7: enables, IPI with RNF5 PMID:25416956; IPI with TMPRSS2 PMID:32296183; IPI with GPR42 PMID:32296183; IPI with SPINT1 PMID:32296183; 51 more
- PLCD4: enables, IPI with MEOX1 PMID:32296183; IPI with UniProtKB:Q6FHY5 PMID:32296183
- CERS5 (ceramide synthase 5): enables, IPI with SDHB (occurs in cytoplasm) PMID:27280497
- DOK7: enables, IPI with EFEMP2 PMID:32296183
- SMR3B: enables, IPI with UBQLN1 PMID:25416956; IPI with BCHE PMID:28514442; IPI with HOMER3 PMID:32296183; IPI with UBQLN2 PMID:32296183; 1 more
- MORF4L2: enables, IPI with CDR2 (occurs in nucleus) PMID:11988016; IPI with MRGBP PMID:12963728; IPI with MRFAP1 PMID:14506250; IPI with MRGBP PMID:15647280; 71 more
- TMPO: enables, IPI with LMNA PMID:16247757; IPI with LMNA PMID:29568061; IPI with NEK7 PMID:32707033; IPI with NCK1 PMID:17474147; 3 more
- PKN2 (protein kinase N2): enables, IPI with NCK2 PMID:10026169; IPI with NCK1 PMID:10026169; IPI with PTPN13 PMID:11356191; IPI with UniProtKB:O92972-PRO_0000278753 (occurs in cytoplasm; occurs in host cell perinuclear region of cytoplasm) PMID:15364941; 29 more
- MXI1: enables, IPI with MAX PMID:16189514; IPI with ENTPD5 PMID:25416956; IPI with KRTAP10-5 PMID:25416956; IPI with KRTAP10-7 PMID:25416956; 24 more
- FADS3: enables, IPI with DHRSX PMID:32296183
- CEP55 (centrosomal protein 55): enables, IPI with TSG101 PMID:16189514; IPI with VPS37C PMID:17853893; IPI with HGS PMID:17853893; IPI with PDCD6IP PMID:17853893; 122 more
- RIMBP3: enables, IPI with PRKAB2 PMID:24722188; IPI with POLR1C PMID:25416956; IPI with TRAF3IP2 PMID:25416956; IPI with PRKAB2 PMID:25416956; 28 more
- SPIN3: enables, IPI with SPINDOC PMID:28514442; IPI with SPINDOC PMID:29061846; IPI with SPINDOC PMID:33961781
- RAI2: enables, IPI with CTBP2 PMID:16189514; IPI with SGTB PMID:16189514; IPI with UBQLN4 PMID:16713569; IPI with CTBP1 PMID:24722188; 16 more
- SSTR2: enables, IPI with SHANK1 PMID:10551867; IPI with PIK3R1 PMID:16917505; IPI with SSTR5 PMID:18653781; IPI with SSTR3 (occurs in membrane; occurs in plasma membrane) PMID:22651821
- BSG: enables, IPI with PPIA PMID:11353871; IPI with PPIA PMID:11943775; IPI with PPIA PMID:15688292; IPI with PSEN1 PMID:15890777; 27 more
- P2RY1: enables, IPI with NHERF1 PMID:9671706
- TMEM120B: enables, IPI with CCNDBP1 PMID:25416956; IPI with MGST3 PMID:32296183; IPI with TMPRSS2 PMID:32296183; IPI with FFAR2 PMID:32296183; 50 more
- BRAT1: enables, IPI with BRCA1 PMID:16452482; IPI with BRCA1 (occurs in nucleus) PMID:16452482; IPI with ATM PMID:16452482; IPI with ATM (occurs in nucleus) PMID:16452482; 11 more
- MEMO1: enables, IPI with TACC1 PMID:21516116; IPI with ERBB2 PMID:21840311; IPI with TACC1 PMID:25416956; IPI with TRIM27 PMID:25416956; 20 more
- SUSD6: enables, IPI with KRTAP10-8 PMID:25416956; IPI with ADAMTSL4 PMID:25416956; IPI with KRTAP10-8 PMID:32296183; IPI with KRTAP1-3 PMID:32296183; 6 more
- PIM2 (Pim-2 proto-oncogene, serine/threonine kinase): enables, IPI with ATXN1 PMID:16713569; IPI with ZNF821 PMID:25416956; IPI with ATXN1 PMID:32814053
- CNOT12: enables, IPI with TNKS PMID:11854288; IPI with TNKS PMID:12080061; IPI with TNKS2 PMID:12080061; IPI with CNOT6L (occurs in cytoplasm) PMID:17452450; 12 more
- DPPA3: enables, IPI with DEPDC5 PMID:32296183; IPI with NUP62 PMID:32296183; IPI with DYNLL1 PMID:32296183; IPI with KRT76 PMID:32296183; 8 more
- ANKS4B: enables, IPI with LRRK2 PMID:24947832; IPI with MYO7B PMID:26812018; IPI with USH1C PMID:26812018; IPI with LRRK2 PMID:29513927; 1 more
- CDKN1A: enables, IPI with PCNA PMID:10873631; IPI with UniProtKB:P27958-PRO_0000037566 PMID:10873631; IPI with PCNA PMID:11463845; IPI with POLDIP2 PMID:12522211; 188 more
- RANBP6: enables, IPI with UniProtKB:Q76353 PMID:22190034
- RPF2: enables, IPI with RRS1 (occurs in nucleus) PMID:28514442; IPI with RRS1 (occurs in nucleus) PMID:30021884; IPI with DLG2 PMID:32296183; IPI with RRS1 (occurs in nucleus) PMID:33961781
- ELMO3: enables, IPI with ADGRB3 PMID:24567399
- UBE3C: enables, IPI with PSMD2 PMID:11278995; IPI with CAND2 PMID:12692129; IPI with GOLGA2 PMID:25416956; IPI with BDNF PMID:32814053
- CROCCP2: enables, IPI with IFT20 PMID:25416956
- ADAM23 (ADAM metallopeptidase domain 23): enables, IPI with LGI1 PMID:20463223
- PDK4: enables, IPI with PLEKHF2 PMID:32296183
- SHISA6: enables, IPI with CYSRT1 PMID:32296183; IPI with OIP5 PMID:32296183; IPI with HSF2BP PMID:32296183; IPI with CIAO1 PMID:32296183; 25 more
- CRP: enables, IPI with C4BPA PMID:17244159; IPI with CFH PMID:17244159; IPI with CFH PMID:17293598; IPI with CFH PMID:17339482; 21 more
- ATP6V1G2: enables, IPI with ATP6V1E2 PMID:32296183; IPI with USP20 PMID:32296183; IPI with ATP6V1E2 PMID:40205054
- MTMR7: enables, IPI with MTMR9 PMID:25416956; IPI with CCNH PMID:27880917; IPI with MTMR9 PMID:27880917; IPI with MTMR9 PMID:28514442; 7 more
- DYRK2: enables, IPI with DYRK4 PMID:23602568; IPI with WDR62 PMID:25416956; IPI with SP100 PMID:25416956; IPI with IKZF1 PMID:25416956; 4 more
- SRPK1: enables, IPI with SRSF1 (occurs in nucleus; occurs in cytoplasm) PMID:10196197; IPI with UniProtKB:O88453 PMID:11509566; IPI with UniProtKB:A7Y3Z3 PMID:17360743; IPI with SAFB PMID:19674106; 62 more
- HOMER1: enables, IPI with ABI3 PMID:16189514; IPI with NFATC4 PMID:18218901; IPI with C1orf116 PMID:19447967; IPI with BRME1 PMID:25416956; 27 more
- MILR1: enables, IPI with MOSPD3 PMID:32296183; IPI with BTNL8 PMID:32296183; IPI with ARLN PMID:32296183; IPI with GIMAP5 PMID:32296183; 2 more
- SGTB: enables, IPI with EFEMP2 PMID:16189514; IPI with RAI2 PMID:16189514; IPI with SERPINI2 PMID:21516116; IPI with PPIB PMID:21516116; 121 more
- CFH: enables, IPI with C3 PMID:16612335; IPI with CRP PMID:17244159; IPI with CRP PMID:17293598; IPI with UniProtKB:P13605 PMID:17293598; 26 more
- IZUMO1: enables, IPI with IZUMO1R PMID:27309808; IPI with IZUMO1R PMID:27309818
- GABARAPL1: enables, IPI with CALCOCO2 PMID:16189514; IPI with SQSTM1 PMID:16189514; IPI with OPRK1 PMID:16431922; IPI with SQSTM1 PMID:17580304; 134 more
- LTA: enables, IPI with ANKRD40 PMID:28514442; IPI with ABHD16A PMID:32296183; IPI with ASPH PMID:32296183; IPI with TMEM237 PMID:32296183; 3 more
- ANKLE2: enables, IPI with BANF1 PMID:22770216; IPI with UniProtKB:Q19848 PMID:22770216; IPI with EDC4 PMID:33961781; IPI with EDC4 PMID:34819669
- TRHR: enables, IPI with ACP2 PMID:28514442; IPI with TMEM218 PMID:32296183; IPI with PEDS1-UBE2V1 PMID:32296183; IPI with COMT PMID:32296183; 14 more
- SLC35A3: enables, IPI with SLC35A2 PMID:23089177; IPI with SLC35A2 PMID:28167211; IPI with MGAT4B PMID:34981577
- KIF17: enables, IPI with GRID2IP PMID:36115835; IPI with MPDZ PMID:36115835; IPI with DLG4 PMID:36115835; IPI with APBA1 PMID:36115835; 19 more
- TMEM14C: enables, IPI with KASH5 PMID:25416956; IPI with UniProtKB:A0A0S2Z4U3 PMID:32296183; IPI with ELOVL7 PMID:32296183; IPI with CLDN5 PMID:32296183; 35 more
- APCDD1: enables, IPI with LRP5 PMID:20393562; IPI with WNT3A PMID:20393562
- NLRP2: enables, IPI with CARD8 PMID:15030775; IPI with PYDC2 PMID:17178784; IPI with ATG16L1 PMID:31015422
- TNFRSF18 (TNF receptor superfamily member 18): enables, IPI with TNFSF18 PMID:18040044; IPI with TNFSF18 PMID:18378892; IPI with UBQLN2 PMID:32296183; IPI with TNFSF18 PMID:32822567
- EBF3 (EBF transcription factor 3): enables, IPI with ATPAF2 PMID:32296183; IPI with EBF2 PMID:32296183
- ELP3 (elongator acetyltransferase complex subunit 3): enables, IPI with ELP1 PMID:11714725; IPI with ELP1 PMID:19185337; IPI with ELP1 PMID:22854966; IPI with ELP1 PMID:33961781
- PAFAH1B3: enables, IPI with PAFAH1B2 PMID:16189514; IPI with LNX1 PMID:16189514; IPI with SDCBP2 PMID:16189514; IPI with PAFAH1B1 PMID:28514442; 10 more
- SIPA1L1: enables, IPI with SFN PMID:15778465; IPI with DLG4 PMID:21653829; IPI with DLG4 PMID:22117215; IPI with SFN PMID:36931259
- CFAP299: enables, IPI with NFE2L2 PMID:32911434
- GIT2 (GIT ArfGAP 2): enables, IPI with PXN PMID:16628223; IPI with PAK1 PMID:16628223; IPI with ARHGEF7 PMID:16628223; IPI with GIT1 PMID:16628223; 14 more
- POU3F2: enables, IPI with TBP PMID:11029584; IPI with PAX3 PMID:11029584; IPI with SOX10 PMID:11029584; IPI with EP300 PMID:11029584
- NUDT14: enables, IPI with ARAF PMID:12620389; IPI with TERF2IP PMID:21044950; IPI with REL PMID:25416956; IPI with LNX1 PMID:25416956; 7 more
- STAT1: enables, IPI with TRADD PMID:10848577; IPI with UniProtKB:P07239 PMID:11238845; IPI with EGFR PMID:12070153; IPI with FOS PMID:12788789; 57 more
- CEP192: enables, IPI with PPP1CA PMID:19389623; IPI with PLK4 PMID:24997597; IPI with PLK4 PMID:26188084; IPI with DCTPP1 PMID:28514442; 4 more
- SH3PXD2B: enables, IPI with NOXA1 PMID:19755710; IPI with NOXA1 PMID:20609497
- E2F1: enables, IPI with TRRAP PMID:11418595; IPI with NBN PMID:11486038; IPI with RB1 PMID:12502741; IPI with UniProtKB:P03129 PMID:12598654; 57 more
- ZBTB1: enables, IPI with ZBTB25 PMID:20211142; IPI with TRIM28 PMID:24657165; IPI with PIM1 PMID:25416956; IPI with FAM161A PMID:25416956; 11 more
- ATP8B1 (ATPase phospholipid transporting 8B1): enables, IPI with CDC50A (occurs in plasma membrane) PMID:19731236; IPI with CDC50B (occurs in plasma membrane) PMID:20947505; IPI with CDC50A (occurs in plasma membrane) PMID:20947505; IPI with CDC50B (occurs in plasma membrane) PMID:20961850; 8 more
- TMEM63A: enables, IPI with UniProtKB:O44126 PMID:28870237
- LRRC4C: enables, IPI with NTNG1 PMID:14595443; IPI with NTNG2 PMID:21946559; IPI with NTNG1 PMID:21946559; IPI with DOLK PMID:28514442; 24 more
- GLMN: enables, IPI with FKBP1A PMID:11164950; IPI with FKBP1A PMID:12604780; IPI with FKBP4 PMID:12604780; IPI with FKBP4 PMID:25036637; 7 more
- KCNT2: enables, IPI with GRID2IP PMID:36115835; IPI with MPDZ PMID:36115835; IPI with DLG4 PMID:36115835; IPI with TJP1 PMID:36115835; 19 more
- CASP9: enables, IPI with APAF1 (occurs in apoptosome; occurs in caspase complex) PMID:10206961; IPI with APAF1 (occurs in apoptosome; occurs in caspase complex) PMID:10376594; IPI with BIRC7 PMID:11024045; IPI with BIRC5 PMID:11069302; 40 more
- KCNJ1: enables, IPI with UMOD PMID:21081491; IPI with GRID2IP PMID:36115835; IPI with MPDZ PMID:36115835; IPI with DLG4 PMID:36115835; 18 more
- FOLR1: enables, IPI with SLC35F6 PMID:32296183
- CHRNA7: enables, IPI with APP PMID:10681545; IPI with APP (occurs in membrane) PMID:10681545; IPI with SLURP1 PMID:26905431; IPI with LYPD6 PMID:27344019; 7 more
- VSX1: enables, IPI with BAG6 PMID:32814053
- AHDC1: enables, IPI with ATXN1 PMID:16713569; IPI with HTT PMID:32814053; IPI with ATXN1 PMID:32814053
- HNRNPCL1: enables, IPI with C20orf202 PMID:32296183; IPI with HNRNPCL2 PMID:32296183; IPI with PIAS2 PMID:32296183; IPI with HNRNPC PMID:32296183; 7 more
- ARL13B: enables, IPI with CIMAP3 PMID:20643351; IPI with UniProtKB:Q9D9W1 PMID:20643351; IPI with TMEM218 PMID:32296183; IPI with UniProtKB:A5D903 PMID:32296183; 126 more
- QRICH2: enables, IPI with AKAP3, ODF2, TSSK4 PMID:30683861
- GRHL1: enables, IPI with GRHL2 PMID:12175488; IPI with GRHL2 PMID:28514442; IPI with GRHL1 PMID:29309642; IPI with GRHL2 PMID:33961781; 1 more
- BOLL: enables, IPI with PUM2 PMID:15806553; IPI with UniProtKB:P20965 PMID:16001084; IPI with RBFOX2 PMID:25416956; IPI with NPBWR2 PMID:25416956; 40 more
- CHN1: enables, IPI with NCK2 PMID:21516116; IPI with NCK2 PMID:25416956; IPI with HEMK1 PMID:25416956; IPI with NCK2 PMID:25910212; 6 more
- DLGAP2: enables, IPI with NCK1 PMID:17474147; IPI with GRB2 PMID:17474147; IPI with KRT40 PMID:25416956; IPI with KRTAP4-2 PMID:25416956; 12 more
- KRT78: enables, IPI with KRT34 PMID:32296183; IPI with KRT36 PMID:32296183; IPI with KRT14 PMID:32296183; IPI with KRT19 PMID:32296183; 10 more
- GRHL2: enables, IPI with GRHL1 PMID:12175488; IPI with LMO4 PMID:25416956; IPI with GRHL1 PMID:28514442; IPI with LMO4 PMID:31515488; 6 more
- DNAJB2: enables, IPI with RHO PMID:12754272; IPI with RPS27A PMID:15936278; IPI with UBA52 PMID:15936278; IPI with DNAJB2 PMID:21625540; 5 more
- RANGAP1: enables, IPI with RANBP2 PMID:16204249; IPI with SUMO1 PMID:16732283; IPI with UBE2I PMID:16732283; IPI with SUMO1 PMID:17000644; 19 more
- ZNF564: enables, IPI with TADA2A PMID:25416956; IPI with CCNDBP1 PMID:25416956; IPI with LDOC1 PMID:25416956; IPI with ALAS1 PMID:25416956; 42 more
- XPO5: enables, IPI with NUP214 PMID:11777942; IPI with NUP153 PMID:11777942; IPI with ILF3 PMID:11777942; IPI with ADAR PMID:19124606; 2 more
- JARID2: enables, IPI with EED PMID:20075857; IPI with SUZ12 PMID:20075857; IPI with EZH2 PMID:20075857
- LYSMD2: enables, IPI with DUSP4 PMID:32296183; IPI with UniProtKB:Q8WX39 PMID:32296183; IPI with CEP19 PMID:32296183
- SIPA1: enables, IPI with CDKN1A PMID:21988832; IPI with SIPA1L2 PMID:33961781; IPI with GRID2IP PMID:36115835; IPI with MPDZ PMID:36115835; 23 more
- ACTG1: enables, IPI with CFL1 PMID:16189514; IPI with ACTB PMID:16189514; IPI with DSTN PMID:16189514; IPI with CFL2 PMID:16189514; 32 more
- CYB5R3: enables, IPI with UniProtKB:P69905 PMID:23123858; IPI with CANX (occurs in nucleus) PMID:30021884; IPI with CDIPT PMID:32296183; IPI with TNFRSF10C PMID:32296183; 56 more
- TBL2: enables, IPI with PDPK1 PMID:20562859; IPI with PDPK1 PMID:33961781
- CERCAM: enables, IPI with CYSRT1 PMID:32296183; IPI with VGLL3 PMID:32296183; IPI with GLRX3 PMID:32296183; IPI with VENTX PMID:32296183; 29 more
- AKAP6: enables, IPI with UniProtKB:Q91YE8 PMID:17923693
- LUC7L3: enables, IPI with RSRC1 PMID:15798186; IPI with RBM25 PMID:18663000; IPI with JMJD6 PMID:19574390; IPI with MLH1 PMID:32296183
- KCNJ2: enables, IPI with SCRIB PMID:30126976; IPI with UniProtKB:A0A0S2Z4U3 PMID:32296183; IPI with KCNJ18 PMID:32296183; IPI with SDCBP PMID:32296183; 6 more
- EID2B: enables, IPI with HDAC1 PMID:15970276; IPI with EID2 PMID:15970276; IPI with MAGEE1 PMID:28514442; IPI with ARSA PMID:32296183; 4 more
- LAX1: enables, IPI with GRAP2 PMID:12359715; IPI with ZAP70 PMID:12359715; IPI with GRB2 PMID:12359715; IPI with GRB7 PMID:25416956; 3 more
- ATG12: enables, IPI with ATG7 PMID:11096062; IPI with ATG5 PMID:11096062; IPI with ATG3 PMID:11825910; IPI with ATG3 PMID:20562859; 14 more
- DCAF15: enables, IPI with CUL4A, DDB1 PMID:16949367; IPI with RBM39, DDB1 PMID:28437394; IPI with RIPPLY1 PMID:32296183
- FASTK: enables, IPI with BCL2L1 PMID:15110758; IPI with TIA1 PMID:17135269; IPI with WIPF1 PMID:25416956; IPI with PRPF31 PMID:25910212; 6 more
- CFAP141: enables, IPI with PTGES2 PMID:25416956; IPI with NME7 PMID:25416956; IPI with NME7 PMID:32296183; IPI with NME7 PMID:33961781; 1 more
- PSMB9: enables, IPI with PSMB7 PMID:14733938; IPI with POMP PMID:14733938; IPI with NCOA1 PMID:16957778; IPI with GRIP1 PMID:16957778; 14 more
- TAFA1: enables, IPI with RABGGTB PMID:25416956
- BTBD1: enables, IPI with TOP1 PMID:12878161; IPI with TRIM5 PMID:12878161; IPI with CUL3 PMID:17543862; IPI with UniProtKB:P03120 PMID:18305892; 18 more
- ALG6: enables, IPI with ALG8 PMID:33961781
- PHAX: enables, IPI with NCBP2 PMID:26382858
- KRTAP8-1: enables, IPI with DAB1 PMID:25416956; IPI with PSMA3 PMID:25416956; IPI with DAZAP2 PMID:25416956; IPI with RBPMS PMID:25416956; 94 more
- OLIG2: enables, IPI with TXLNA PMID:32296183; IPI with KRTAP12-4 PMID:32296183
- KRT1: enables, IPI with KNG1 PMID:11290596; IPI with EPPK1 PMID:16923132; IPI with MAP1LC3A PMID:20562859; IPI with KRT10 PMID:24940650; 40 more
- MRPS11: enables, IPI with NAA10 PMID:32296183
- RAB32: enables, IPI with SGSM2 PMID:21808068; IPI with AP1G1 (occurs in membrane) PMID:22511774; IPI with HPS6 (occurs in membrane) PMID:22511774; IPI with AP3M1 (occurs in membrane) PMID:22511774; 5 more
- HSBP1: enables, IPI with WASHC3 PMID:16189514; IPI with SDCBP PMID:25416956; IPI with KRTAP10-7 PMID:25416956; IPI with KIAA1217 PMID:25416956; 27 more
- ZNF747: enables, IPI with SUFU PMID:20211142; IPI with APPBP2 PMID:25416956; IPI with SUFU PMID:25416956; IPI with SUFU PMID:28514442; 4 more
- KIF7: enables, IPI with GLI3 PMID:19592253; IPI with UniProtKB:P47806 PMID:19592253; IPI with SMO PMID:19592253; IPI with UniProtKB:Q9Z0P7 PMID:19592253; 4 more
- DIPK1B: enables, IPI with SAT1 PMID:25416956; IPI with SAT1 PMID:32296183
- RET: enables, IPI with UniProtKB:Q07731 PMID:10545102; IPI with STAT3 PMID:11536047; IPI with UniProtKB:Q62985 PMID:16569669; IPI with UniProtKB:Q62985 PMID:17471236; 12 more
- CXCL1: enables, IPI with UniProtKB:Q6FHY5 PMID:32296183
- SIRT3: enables, IPI with ACSS1 PMID:16788062; IPI with ATP5F1A PMID:19343720; IPI with ACSS1 PMID:19535340; IPI with SKP2 PMID:22770219; 4 more
- KPNA4: enables, IPI with KPNB1 PMID:10523667; IPI with MYC PMID:17314511; IPI with UniProtKB:P04585-PRO_0000042447 PMID:20554775; IPI with UniProtKB:P03070 PMID:20701745; 40 more
- GPRASP2: enables, IPI with HTT PMID:15383276; IPI with TXN2 PMID:21988832; IPI with UniProtKB:Q5W150 PMID:25416956; IPI with CFAP206 PMID:25416956; 44 more
- NAIF1: enables, IPI with TERF2 PMID:21044950; IPI with CCNDBP1 PMID:25416956; IPI with SOX14 PMID:25416956; IPI with HARBI1 PMID:28514442; 4 more
- FOXN4: enables, IPI with FHL3 PMID:27107012; IPI with RNF220 PMID:30177510; IPI with RFX2 PMID:32296183; IPI with ATXN1 PMID:32296183
- ITGB7: enables, IPI with ITGA4 PMID:14681217; IPI with ITGA4 PMID:1542691; IPI with FLNA PMID:17690686; IPI with FLNA PMID:19828450; 3 more
- MTFR1: enables, IPI with SYT16 PMID:32296183; IPI with DIABLO PMID:32296183; IPI with DIABLO PMID:33961781; IPI with DIABLO PMID:40205054
- TLR7: enables, IPI with UNC93B1 PMID:33432245
- CCDC28B: enables, IPI with BBS7 PMID:16327777; IPI with BBS5 PMID:16327777; IPI with BBS1 PMID:16327777; IPI with TTC8 PMID:16327777; 10 more
- CNN1: enables, IPI with TFPT PMID:27107012; IPI with MYEOV PMID:28514442; IPI with MYEOV PMID:33961781
- KLHL35: enables, IPI with ALAS1 PMID:25416956; IPI with APPBP2 PMID:25416956; IPI with GOLGA6L9 PMID:32296183; IPI with FAM25A PMID:32296183; 5 more
- SLC68A1: enables, IPI with CYSRT1 PMID:32296183; IPI with NOTCH2NLC PMID:32296183; IPI with KRTAP8-1 PMID:32296183
- NIPAL4 (NIPA like domain containing 4): enables, IPI with ACKR2 PMID:32296183; IPI with FFAR2 PMID:32296183; IPI with CLDN7 PMID:32296183; IPI with GJB1 PMID:32296183; 11 more
- PRKACB (protein kinase cAMP-activated catalytic subunit beta): enables, IPI with GPKOW PMID:21880142; IPI with HSP90AB1 PMID:22939624; IPI with HSP90AB1 PMID:23455922; IPI with APPBP2 PMID:25416956; 3 more
- NUP62: enables, IPI with RIPK1 PMID:10356400; IPI with TNFRSF1B PMID:11244088; IPI with TRAF6 PMID:11244088; IPI with PRKCZ PMID:11755531; 142 more
- LTBR: enables, IPI with TNFSF14 PMID:12393901; IPI with TRAF2 PMID:20732415; IPI with TRAF3 PMID:20732415; IPI with ZMYND11 PMID:20732415; 8 more
- HDAC9: enables, IPI with BCL6 PMID:12590135; IPI with ETV6 PMID:12590135; IPI with UniProtKB:Q60974 PMID:12590135; IPI with UniProtKB:Q60974 (occurs in nucleus) PMID:12590135; 4 more
- MYSM1 (Myb like, SWIRM and MPN domains 1): enables, IPI with MPP7 PMID:32296183
- CLASP2: enables, IPI with UniProtKB:O55156 PMID:11290329; IPI with GCC2 PMID:17543864; IPI with MAPRE1 PMID:19632184; IPI with MAPRE1 PMID:26496610; 8 more
- KMT2A: enables, IPI with PPIE PMID:11313484; IPI with MEN1 PMID:14992727; IPI with MEN1 PMID:15199122; IPI with RBBP5 (occurs in nucleus) PMID:15199122; 46 more
- ERVFRD-1: enables, IPI with VAMP5 PMID:32296183; IPI with PAEP PMID:32296183; IPI with MIP PMID:32296183; IPI with PMP22 PMID:32296183; 16 more
- UNC5C (unc-5 netrin receptor C): enables, IPI with DSCAM PMID:22685302; IPI with TUBB3 PMID:28483977
- LILRA3: enables, IPI with LILRB2 PMID:28514442; IPI with LILRB2 PMID:32822567; IPI with PILRA PMID:32822567
- LUM: enables, IPI with MMP14 PMID:25304424; IPI with PRKCA PMID:32814053; IPI with YWHAG PMID:32814053; IPI with SETDB1 PMID:32814053; 2 more
- FOXO6 (forkhead box O6): enables, IPI with HNF4A (occurs in nucleus) PMID:23714368
- XIAP: enables, IPI with DIABLO PMID:11140638; IPI with CASP7 PMID:11257230; IPI with CASP7 PMID:11257231; IPI with CASP3 PMID:11257232; 121 more
- USP45: enables, IPI with ERCC1 PMID:25538220; IPI with SPDL1 PMID:30258100
- ZNF627: enables, IPI with CCNDBP1 PMID:25416956; IPI with CCNDBP1 PMID:28514442; IPI with TRAF1 PMID:32296183; IPI with CCNDBP1 PMID:33961781
- FAM20A: enables, IPI with FAM20C PMID:25789606
- NDFIP1: enables, IPI with SLC11A2 PMID:18776082; IPI with SLC11A2 PMID:19706893; IPI with BRAT1 PMID:25631046; IPI with KCNH2 PMID:26363003; 1 more
- PON2: enables, IPI with HYAL2 PMID:33961781
- UBE3D: enables, IPI with DNAAF2 PMID:27173435; IPI with MAGEA11 PMID:32296183; IPI with DNAAF2 PMID:33961781; IPI with DNAAF2 PMID:40205054
- RMRP (RNA component of mitochondrial RNA processing endoribonuclease): enables, IPI with TERT PMID:19701182
- VIL1: enables, IPI with PLCG1 (occurs in lamellipodium) PMID:16921170; IPI with PLCG1 PMID:17229814; IPI with PLCG1 (occurs in lamellipodium) PMID:17229814; IPI with HTT PMID:32814053
- PEX5L: enables, IPI with UniProtKB:O88703 PMID:25800552
- CLASRP: enables, IPI with CFAP20 PMID:27173435; IPI with CLK1 PMID:32296183; IPI with CLK2 PMID:32296183; IPI with CLK3 PMID:32296183; 5 more
- ERG: enables, IPI with AR PMID:20478527; IPI with PARP1 PMID:21575865; IPI with AR PMID:22531786; IPI with AR PMID:22722839; 1 more
- SEPSECS: enables, IPI with UniProtKB:P04591 PMID:22190034; IPI with UniProtKB:P04591-PRO_0000038593 PMID:22190034; IPI with DTX2 PMID:32296183
- CLCNKB: enables, IPI with BSND PMID:12111250
- CORT (cortistatin): enables, IPI with MB PMID:28514442; IPI with APP PMID:28650319; IPI with MB PMID:33961781
- VWCE: enables, IPI with NUFIP2 PMID:21653829; IPI with NUFIP2 PMID:28514442; IPI with ZNF20 PMID:32296183; IPI with KRTAP15-1 PMID:32296183; 3 more
- LLPH: enables, IPI with KRI1 PMID:32296183; IPI with ZFP41 PMID:32296183
- LCE2C: enables, IPI with FAM221B PMID:32296183; IPI with CYSRT1 PMID:32296183; IPI with LCE2B PMID:32296183; IPI with SPRY1 PMID:32296183; 81 more
- NPBWR1: enables, IPI with NPW PMID:12401809; IPI with NPB PMID:12401809; IPI with UBQLN2 PMID:32296183
- TRAPPC2: enables, IPI with TRAPPC3, TRAPPC10, TRAPPC11, TRAPPC12 PMID:21525244; IPI with TRAPPC3, TRAPPC11, TRAPPC12, TRAPPC2L PMID:21525244; IPI with TRAPPC10, TRAPPC11, TRAPPC12, TRAPPC9 PMID:21525244; IPI with TRAPPC3L PMID:21525244; 23 more
- SLC52A3: enables, IPI with TMEM237 PMID:30892938; IPI with TOR1A PMID:32814053; IPI with DNM2 PMID:32814053; IPI with ATXN3 PMID:32814053
- TMEM106C: enables, IPI with KRT31 PMID:25416956; IPI with TMEM218 PMID:32296183; IPI with HACD1 PMID:32296183; IPI with UPK2 PMID:32296183; 40 more
- UNC5B: enables, IPI with UniProtKB:Q8CGU4 PMID:18469807; IPI with NTN1 PMID:26190107; IPI with FLRT3 PMID:26235030
- FXYD2: enables, IPI with SGTA PMID:32296183; IPI with ERGIC3 PMID:32296183
- MYEF2: enables, IPI with GOLGA2 PMID:25416956; IPI with TRAF1 PMID:25416956; IPI with TEX11 PMID:25416956; IPI with COG8 PMID:25416956; 7 more
- ZRANB1: enables, IPI with TRAF6 PMID:11463333; IPI with APC PMID:18281465; IPI with UBC PMID:19373254; IPI with PBLD PMID:28514442; 142 more
- DHRS2: enables, IPI with APPBP2 PMID:25416956
- TOR1AIP1: enables, IPI with TERF2IP PMID:21044950; IPI with PPP1CA PMID:22321011; IPI with TOR1A PMID:23569223; IPI with PPP1CC PMID:24116158; 7 more
- HRAS: enables, IPI with IKZF3 PMID:10369681; IPI with RAPGEF2 PMID:10608844; IPI with PLCE1 PMID:11022048; IPI with UniProtKB:Q9Z0S9 PMID:11335720; 203 more
- DYNLT4: enables, IPI with PPP1CC PMID:21382349; IPI with PPP1CC PMID:23789093; IPI with MDFI PMID:32296183
- C1GALT1C1: enables, IPI with C1GALT1 PMID:21496458
- SH2D5: enables, IPI with BCR PMID:25331951
- MIR31 (microRNA 31): enables, IPI with AGO2 PMID:31012336
- KDM5D (lysine demethylase 5D): enables, IPI with AR (occurs in nucleus) PMID:27185910
- PROM2: enables, IPI with AMIGO1 PMID:32296183; IPI with GPR152 PMID:32296183
- IQCF1: enables, IPI with LAMP2 PMID:32814053; IPI with CASP6 PMID:32814053
- TSNAX: enables, IPI with GADD45G PMID:16189514; IPI with LDB2 PMID:18330356; IPI with TSN PMID:21552258; IPI with AIMP1 PMID:25416956; 53 more
- WASF2: enables, IPI with BAIAP2 PMID:11130076; IPI with NCKAP1L PMID:16417406; IPI with SORBS3 PMID:16483316; IPI with ABI3 PMID:17101133; 7 more
- MTAP (methylthioadenosine phosphorylase): enables, IPI with CENPH PMID:25416956; IPI with EMC3 PMID:32296183
- ZNF24: enables, IPI with APLP1 PMID:16169070; IPI with YJU2B PMID:16189514; IPI with SCAND1 PMID:16189514; IPI with ZNF446 PMID:16189514; 76 more
- RDUR: enables, IPI with HTT PMID:32814053
- OTULINL: enables, IPI with AQP6 PMID:32296183; IPI with GOLT1A PMID:32296183; IPI with RETREG3 PMID:32296183; IPI with SLC30A8 PMID:32296183; 7 more
- C1QBP: enables, IPI with PRKCZ PMID:10831594; IPI with PRKD1 PMID:10831594; IPI with UniProtKB:P27958-PRO_0000037566 PMID:11086025; IPI with UniProtKB:P07566-PRO_0000041308 PMID:12034482; 37 more
- ZNF766: enables, IPI with FHL5 PMID:32296183
- PWWP3A: enables, IPI with TP53BP1 PMID:20347427; IPI with CEP55 PMID:25416956; IPI with GOPC PMID:25416956
- NOAZFP: enables, IPI with ZNF408 PMID:15231747; IPI with RWDD4 PMID:28514442; IPI with CYSRT1 PMID:32296183; IPI with ZBTB42 PMID:32296183; 49 more
- ACVRL1: enables, IPI with IGSF1 PMID:11266516; IPI with TGFBRAP1 PMID:11278302; IPI with NR1H2 PMID:12393874; IPI with TGFBR1 PMID:14580334; 13 more
- MYO15B: enables, IPI with ZBTB32 PMID:32296183; IPI with VGLL3 PMID:32296183; IPI with CRX PMID:32296183; IPI with KLF4 PMID:32296183; 77 more
- EIF3J (eukaryotic translation initiation factor 3 subunit J): enables, IPI with EIF3B (occurs in cytoplasm) PMID:14688252; IPI with EIF4G1 PMID:16932749; IPI with EIF3B (occurs in cytoplasm) PMID:18628297; IPI with CSNK2A1 PMID:22113938; 8 more
- ACTN1: enables, IPI with PDLIM1 PMID:10753915; IPI with EZR PMID:10793131; IPI with CLIC4 PMID:10793131; IPI with TTN PMID:11101506; 42 more
- CLPP: enables, IPI with CLPX PMID:11923310; IPI with CLPX PMID:15522782; IPI with CLPX PMID:16115876; IPI with EFEMP2 PMID:32296183; 21 more
- ARL6: enables, IPI with BBS1 (occurs in cilium) PMID:20603001; IPI with BBS1 (occurs in cilium) PMID:22139371; IPI with BBS1 PMID:25402481; IPI with IFT27 PMID:25443296
- VPS54: enables, IPI with VPS52 PMID:15878329; IPI with VPS51 PMID:20685960; IPI with VPS53 PMID:25799061; IPI with VPS51 PMID:3172165; 11 more
- SLC25A35: enables, IPI with TRAPPC2 PMID:32296183
- ATG16L1: enables, IPI with GABARAPL2 PMID:20562859; IPI with RB1CC1 PMID:20562859; IPI with MAP1LC3C PMID:20562859; IPI with MAP1LC3B PMID:20562859; 29 more
- ZNF426: enables, IPI with OPTN PMID:23414517; IPI with GLRX3 PMID:25416956; IPI with MPPE1 PMID:25416956; IPI with MTUS2 PMID:25416956; 34 more
- GUCD1 (guanylyl cyclase domain containing 1): enables, IPI with CRX PMID:25416956; IPI with TCF4 PMID:25416956; IPI with CTH PMID:25416956; IPI with KRTAP10-7 PMID:25416956; 73 more
- DNAAF19: enables, IPI with HGS PMID:25416956; IPI with MEOX2 PMID:25416956; IPI with VAC14 PMID:25416956; IPI with R3HCC1L PMID:25416956; 19 more
- MAD1L1 (mitotic arrest deficient 1 like 1): enables, IPI with MAD2L1 PMID:12006501; IPI with NEK2 PMID:14978040; IPI with MAD2L1 PMID:16189514; IPI with TRIM29 PMID:16189514; 94 more
- KLK3: enables, IPI with SERPINA5 PMID:1725227; IPI with SERPINA5 PMID:8665956; IPI with SERPINA5, SEMG2 PMID:8665956; IPI with SEMG2 PMID:8665956
- GADD45A: enables, IPI with MAP3K4 PMID:12052864; IPI with GADD45GIP1 PMID:12716909; IPI with TAF6 PMID:15328371; IPI with DCTN2 PMID:16189514; 18 more
- FAM8A1: enables, IPI with SYVN1 PMID:22119785; IPI with SYVN1 PMID:28827405; IPI with SYVN1 PMID:33961781
- MFAP3L: enables, IPI with MAPK1 PMID:24735981
- MERTK: enables, IPI with GAS6 PMID:20103767
- MAP3K13: enables, IPI with MAPK8IP1 PMID:11726277; IPI with IKBKB PMID:12492477
- CXCL8: enables, IPI with A2M PMID:10880251; IPI with CXCR2 PMID:22904195; IPI with CXCR2 PMID:23597562; IPI with TNFAIP6 PMID:24501198; 5 more
- RBM12: enables, IPI with OPTN PMID:25910212; IPI with PRMT2 PMID:26871637; IPI with OPTN PMID:32296183; IPI with OPTN PMID:33961781
